Organism: Gallus gallus
Source: Gene Ontology annotations
Aspect: molecular function
Evidence codes: IBA biological aspect of ancestor; IEA electronic annotation

Genes annotated directly (1):
- ITPA (inosine triphosphatase): enables, IEA; IBA

GO term: ITP diphosphatase activity
Catalysis of the reaction: ITP + H2O = IMP + H+ + diphosphate.
Identifier: GO:0036220
Synonyms: inosine-5'-triphosphate pyrophosphohydrolase activity; ITP pyrophosphatase activity
Parent terms: is a nucleoside triphosphate diphosphatase activity
